Organism: Homo sapiens
Source: KEA3, PhosphoSitePlus 2021 library
Content: substrates from PhosphoSitePlus

Substrates (1):
- SRF (serum response factor)

Kinase: DMPK (DM1 protein kinase)
